Noonan syndrome with multiple lentigines
Mus musculus, Alliance of Genome Resources disease annotations

A RASopathy that is characterized by autosomal dominant inheritance of brown skin spots called lentigines that are similar to freckles, heart defects, widely spaced eyes a sunken chest or protruding chest and short stature.

Identifier: DOID:14291
Synonyms: Capute-Rimoin-Konigsmark-Esterly-Richardson syndrome; Cardiocutaneous syndrome; cardio cutaneous syndrome; cardio-cutaneous syndromes; Cardiomyopathic Lentiginoses; Cardiomyopathic Lentiginosis
Parent terms: is a autosomal dominant disease; is a RASopathy; is a congenital heart disease; is a syndrome; is a pulmonary valve stenosis; is a Lentigo; is a Multiple Abnormalities; is a Craniofacial Abnormalities
Child terms with annotated genes: Noonan syndrome with multiple lentigines 1 (1); Noonan syndrome with multiple lentigines 2 (1); Noonan syndrome with multiple lentigines 3 (1)
Evidence codes: IEA electronic annotation; TAS traceable author statement

Associated genes (2):
- Ptpn11 (protein tyrosine phosphatase, non-receptor type 11): implicated, TAS (Ptpn11<tm1.1Ics>) PMID:25288766; TAS (Ptpn11<tm4.2Bgn>) PMID:21339643; TAS (Tg(Myh7-Ptpn11*Q510E)#Krnz) PMID:25724491 | implicated via orthology, IEA based on PTPN11 (Hsa)
- Kras (Kras proto-oncogene, GTPase): implicated via orthology, IEA based on KRAS (Hsa)

Further genes annotated to more specific terms (2):
- Braf (B-Raf proto-oncogene, serine/threonine kinase)
- Raf1 (Raf1 proto-oncogene, serine/threonine kinase)
